# mmu04530 Tight junction

Organism: Mus musculus
Source: miEAA, miRWalk Pathways mature

microRNAs (45):
mmu-miR-133a-5p, mmu-miR-145a-5p, mmu-miR-217-5p, mmu-miR-486a-5p, mmu-miR-709, mmu-miR-155-5p, mmu-miR-149-5p, mmu-miR-541-5p, mmu-let-7b-5p, mmu-miR-214-3p, mmu-miR-340-5p, mmu-miR-34a-5p, mmu-miR-200a-3p, mmu-miR-34b-5p, mmu-miR-30e-5p, mmu-miR-17-5p, mmu-miR-124-3p, mmu-miR-133a-3p, mmu-miR-21a-5p, mmu-miR-451a, mmu-miR-1a-3p, mmu-mir-137, mmu-miR-20a-5p, mmu-miR-190a-5p, mmu-miR-15a-5p,
mmu-miR-19b-3p, mmu-miR-31-5p, mmu-miR-143-3p, mmu-miR-301b-3p, mmu-miR-18a-5p, mmu-miR-425-5p, mmu-miR-324-3p, mmu-miR-136-5p, mmu-miR-216a-5p, mmu-miR-205-5p, mmu-miR-206-3p, mmu-miR-7b-5p, mmu-miR-758-3p, mmu-miR-181a-5p, mmu-miR-101a-3p, mmu-miR-297a-5p, mmu-miR-24-3p, mmu-miR-9-5p, mmu-miR-223-3p, mmu-miR-362-5p
